optica
Homo sapiens, Harmonizome dataset GeneRIF Biological Term Annotations

Set type: biological term
Association: gene-biological term associations from literature-supported statements describing functions of genes
Measurement: association by literature curation

Genes (45):
CHIT1, HLA-DPB1, APP, CYP27B1, CYP7A1, IL17F, APOA1, AQP1, CD163, MMP9, AQP4, HLA-DQB1, GFAP, HLA-DRB1, IL7R, PTPN22, CD6, PDCD1, GPC5, CXCL13, TNFRSF1A, IL1B, C1QC, IFNA1, MOG,
MMP2, CD58, HP, SLC1A2, SAA1, CHIA, HLA-DQA1, IFI30, HMGB1, IL21, NEWENTRY, CHI3L1, C3, OPA1, SPP1, IL22, IL17A, TNFSF13B, IL6, PTX3
